C8orf4
Homo sapiens, miEAA, NPInter mature

microRNAs (16):
hsa-miR-4253, hsa-miR-622, hsa-miR-500a-3p, hsa-miR-1910-5p, hsa-miR-607, hsa-miR-4279, hsa-miR-194-5p, hsa-miR-4273, hsa-miR-924, hsa-miR-362-3p, hsa-miR-502-3p, hsa-miR-3198, hsa-miR-4294, hsa-miR-500b-5p, hsa-miR-4309, hsa-miR-1261
